# RNA ligase (GTP) activity

Organism: Danio rerio
Source: Gene Ontology annotations
Aspect: molecular function
Evidence codes: IBA biological aspect of ancestor; IEA electronic annotation; ISS sequence or structural similarity

Catalysis of the joining of an RNA with 3'-phosphate or 2',3'-cyclic-phosphate ends to an RNA with 5'-hydroxy ends according to either (i) a 3'-end 3'-phospho-ribonucleotide-RNA + a 5'-end dephospho-ribonucleoside-RNA + GTP = a ribonucleotidyl-ribonucleotide-RNA + diphosphate + GMP; or (ii) a 3'-end 2',3'-cyclophospho-ribonucleotide-RNA + a 5'-end dephospho-ribonucleoside-RNA + GTP + H2O = a ribonucleotidyl-ribonucleotide-RNA + diphosphate + GMP + H+.

Genes annotated directly (1):
- rtcb (RNA 2',3'-cyclic phosphate and 5'-OH ligase): enables, IEA; ISS; IBA

Identifier: GO:0170057
Synonyms: 3'-phosphate/5'-hydroxy nucleic acid ligase activity
Parent terms: is a RNA ligase activity
